HMGA1 (high mobility group AT-hook 1)
Homo sapiens, ChEA3 tissue library, retina

Content: genes co-expressed with the factor in samples of this tissue

Co-expressed genes (300):
NIBAN2, ADK, PLEKHN1, CFL1, FOSL1, PPP1R14B, PABPC4, BATF3, EIF5A, PLIN3, EMP3, FOXM1, MT1E, SZRD1, CKLF-CMTM1, DRAP1, PPP1R18, DGKZ, RAB35, CLIC1, NKX2-5, NRGN, FHOD1, ADISSP, CPNE7,
SERPINB8, AXL, RPSAP52, ARPC1B, TEAD4, SHMT2, EFHD2, WBP1LP2, RIN1, SIPA1, PPRC1, VASP, TNFRSF12A, TXNRD1, PLCB3, C12orf75, FHL2, UAP1, CDKN3, LGALS1, TOR4A, TWF2, HDAC7, EIF4EBP1, TK1,
LRRC8E, ESYT1, LMNB2, ANXA2, ARF6, IKBKE, STEAP1, DTYMK, TAGLN2, DNAAF5, IRAK1, REXO2, TFDP1, BMAL2, GLRX3, TACC3, FXYD5, MRPL51, MAPK12, PA2G4, ANO10, PPM1F, THOC6, CCM2, ADAT3,
IFNWP19, PFN1, POC1A, ISG15, SAE1, TXN, RECQL, S100A16, ULBP2, NQO1, STK17A, CAPZA1, STEAP3, VAMP5, GNA12, TOMM34, ARPC1A, PHLDA2, CAP1, PRR11, REEP4, UCN2, ITGA3, DHX37, ELK3,
CAPN15, FLOT1, SYNJ2, SLC45A3, ILK, RAB43, PHF19, FLNA, SH3BP4, S100A3, CLCF1, PLK1, STC2, TRIM14, RHOA, FADD, GRK6, EVI2A, EPHA2, ATIC, TONSL, CORO1C, MSN, KIF20A, ITPKA,
TNIP2, ULBP3, RCC1, STAT6, SH2B3, RPS2P5, SLC20A1, GCN1, ACTR3, RRS1, FAM86DP, CALHM2, APOBEC3B, AC093616.4, METTL1, AP1S1, GPR176, CMTM7, BAX, LMNA, CCDC102A, CSK, FBXL6, IKBIP, VEGFC,
DIAPH3, NUTF2, CTTN, FMNL3, RRP36, MT2A, CENPW, RASA3, PPP1CA, SLC2A4RG, SPINDOC, RRP12, MED10, TCF3, CEP55, PSMD2, DPP9, DECR2, CCDC137, NCAPD2, DVL1, SAPCD2, SNX7, ZNF598, ANXA1,
SMAGP, RNASEH1, FPGS, WDR46, BAG3, CD44, GNB2, RP11-598D12.4, MYOF, STEAP1B, IGFBP6, GPR39, MTHFD1, ANTXR2, GNPNAT1, CD151, AVEN, SLC25A43, COTL1, MRTO4, MSRB3, NOP2, TWIST1, TNNT1, RPP40,
NACC1, TAX1BP3, HDGF, ERLIN1, RP11-321N4.5, CDCA4, SLC25A3, MAP7D3, UBE2J2, DLGAP5, PRELID1, TICAM1, CD58, TERT, DDX21, CAPN2, CDK4, NHERF2, CBR3, GNAI2, KCNJ5-AS1, FCRLB, QSOX1, BYSL, PTGER4,
RANGAP1, GINS4, RAI14, TROAP, PTBP1, TMEM44, RNPEP, KPNB1, SNAI1, RPS2, EIF2S2, EIF6, PVR, GLIPR1, GANAB, HROB, YKT6, MELK, ARHGDIA, NDE1, MICAL2, NECAP2, TLN1, ZYX, NDOR1,
PKMYT1, ASB1, DLC1, ICAM3, ETHE1, AL022067.1, MRPS16, FHL3, SNRPA, ARPC4, UBE2I, ALYREF, NAA50, HMGA2, H2AX, SLC1A5, IKBKGP1, ZNF511, HYI, TUBB6, SF3B4, RPS6KA4, CDCA5, PALM2AKAP2, CDC20,
TEDC1, NIP7, ARHGEF1, IFNE, CHST7, SLC29A1, WDR4, CITED2, NANS, MTHFD1L, UGCG, DOK1, EIF3I, ARHGEF10, PLOD3, PRC1, TPD52L2, EIF4A1, EHD1, TNFRSF1A, FOXD1, RP11-686D22.7, MAFG, GLRX2, ADCY3
